GO term: glycine betaine:sodium:chloride symporter activity
Species: Homo sapiens
Database: Gene Ontology annotations
Description: Enables the transfer of a solute or solutes from one side of a membrane to the other according to the reaction: glycine betaine(out) + Na+(out) + Cl-(out)= glycine betaine(in) + Na+(in) + Cl-(in).
Identifier: GO:0140814
Parent terms: is a amino-acid betaine transmembrane transporter activity; is a sodium:chloride symporter activity
Aspect: molecular function
Evidence codes: ISS sequence or structural similarity

Genes annotated directly (1):
- SLC6A12 (solute carrier family 6 member 12): enables, ISS
